Disease: Lingual-Facial-Buccal Dyskinesia
Species: Homo sapiens
Database: DisGeNET, all sources
UMLS: C0152115
Class: Disease or Syndrome

Score 0.3 or more (6):
- CP (ceruloplasmin)
- DRD2 (dopamine receptor D2)
- HTR2A (5-hydroxytryptamine receptor 2A)
- OPRM1 (opioid receptor mu 1)
- PDYN (prodynorphin)
- PPP1R1B (protein phosphatase 1 regulatory inhibitor subunit 1B)

Score 0.1 to 0.3 (19):
- ADCY5 (adenylate cyclase 5)
- FGF14 (fibroblast growth factor 14)
- FTL (ferritin light chain)
- GNAO1 (G protein subunit alpha o1)
- IREB2 (iron responsive element binding protein 2)
- MRE11 (MRE11 double strand break repair nuclease)
- ATXN7 (ataxin 7)
- SLC6A3 (solute carrier family 6 member 3)
- SLC18A2 (solute carrier family 18 member A2)
- PRKRA (protein activator of interferon induced protein kinase EIF2AK2)
- MICU1 (mitochondrial calcium uptake 1)
- SLC35A1 (solute carrier family 35 member A1)
- PDE10A (phosphodiesterase 10A)
- VPS13A (vacuolar protein sorting 13 homolog A)
- CHMP2B (charged multivesicular body protein 2B)
- COQ2 (coenzyme Q2, polyprenyltransferase)
- PANK2 (pantothenate kinase 2)
- PNPT1 (polyribonucleotide nucleotidyltransferase 1)
- PRRT2 (proline rich transmembrane protein 2)

Score below 0.1, mostly text-mined (1):
- HTR2C (5-hydroxytryptamine receptor 2C)
